# Cyanotic episode

Organism: Homo sapiens
Source: Human Phenotype Ontology gene annotations

Genes with this phenotype in their diseases (9):
- GABRA1 (gamma-aminobutyric acid type A receptor subunit alpha1): Dravet syndrome (ORPHA:33069, occasional)
- GABRG2 (gamma-aminobutyric acid type A receptor subunit gamma2): Dravet syndrome (ORPHA:33069, occasional)
- PCDH19 (protocadherin 19): Dravet syndrome (ORPHA:33069, occasional)
- PSAT1 (phosphoserine aminotransferase 1): Phosphoserine aminotransferase deficiency, infantile/juvenile form (ORPHA:284417, occasional); PSAT deficiency (OMIM:610992, 1/2)
- SCN1A (sodium voltage-gated channel alpha subunit 1): Dravet syndrome (ORPHA:33069, occasional)
- SCN1B (sodium voltage-gated channel beta subunit 1): Dravet syndrome (ORPHA:33069, occasional)
- SCN2A (sodium voltage-gated channel alpha subunit 2): Dravet syndrome (ORPHA:33069, occasional)
- SCN9A (sodium voltage-gated channel alpha subunit 9): Dravet syndrome (ORPHA:33069, occasional)
- SMAD4 (SMAD family member 4): juvenile polyposis/hereditary hemorrhagic telangiectasia syndrome (OMIM:175050, 1/1)

Identifier: HP:0200048
Parent terms: is a Cyanosis
